Organism: Homo sapiens
Source: DSigDB
Evidence: text mining of abstracts

Genes named with it (8):
- CD53 (CD53 molecule): PMID 21853980, 21853980, 22494075, 22978243, 22978243
- CDSN (corneodesmosin): PMID 22489686, 23241687, 20481512, 24905669, 21258707, 21899278
- CEACAM3 (CEA cell adhesion molecule 3): PMID 24607616, 22494075, 21315278, 24133676, 24140831
- CYLD (CYLD lysine 63 deubiquitinase): PMID 21780407, 24848685, 23795596, 21445421, 22136161, 20731389
- ETFB (electron transfer flavoprotein subunit beta): PMID 20886351, 24472147, 24472147, 24596177, 24711085
- GTF2A1L (general transcription factor IIA subunit 1 like): PMID 22755081, 22937837, 20832257, 21645731, 24151047
- TBXT (T-box transcription factor T): PMID 24187917, 22134753, 24245327, 23876148, 23803977
- TRAPPC9 (trafficking protein particle complex subunit 9): PMID 20675119, 23420537, 24205675, 22137061, 23391706, 24355460

Compound: INDIUM
